# lateral ventricle development

Organism: Macaca mulatta
Source: Gene Ontology annotations
Aspect: biological process
Evidence codes: IEA electronic annotation

The process whose specific outcome is the progression of the lateral ventricles over time, from the formation to the mature structure. The two lateral ventricles are a cavity in each of the cerebral hemispheres derived from the cavity of the embryonic neural tube. They are separated from each other by the septum pellucidum, and each communicates with the third ventricle by the foramen of Monro, through which also the choroid plexuses of the lateral ventricles become continuous with that of the third ventricle.

Genes annotated directly: involved in, IEA (5):
KDM2B, NUMB, MINDY4, AQP1, NUMBL

Identifier: GO:0021670
Parent terms: is a animal gross anatomical part developmental process; part of telencephalon development; part of ventricular system development
